GO term: acyltransferase activity, acyl groups converted into alkyl on transfer
Species: Caenorhabditis elegans
Database: Gene Ontology annotations
Description: Catalysis of the transfer of an acyl group from one compound (donor) to another (acceptor), with the acyl group being converted into alkyl on transfer.
Identifier: GO:0046912
Synonyms: acyltransferase, acyl groups converted into alkyl on transfer; transferase activity, transferring acyl groups, acyl groups converted into alkyl on transfer
Parent terms: is a acyltransferase activity
Child terms with annotated genes: ATP citrate synthase activity (2); hydroxymethylglutaryl-CoA synthase activity (1); malate synthase activity (2); citrate synthase activity (1)
Aspect: molecular function
Evidence codes: IEA electronic annotation

Genes annotated directly (3):
- acly-2 (ATP-citrate synthase): enables, IEA
- acly-1 (putative ATP-citrate synthase): enables, IEA
- cts-1 (putative citrate synthase, mitochondrial): enables, IEA

Further genes annotated to more specific terms (3):
C01G10.7, hmgs-1, icl-1
